Gene list: PMC4005972 F4
Species: Homo sapiens
Database: Enrichr library PFOCR Pathways 2023
Study: PMC4005972
Set type: genes read from a pathway figure of a published paper
Resource: https://pfocr.wikipathways.org/

Genes (18):
CDK4, E2F3, RAC1, CDK6, BCL10, BIK, MTOR, LYN, MALT1, PLCG2, E2F1, CSK, GRP, SRF, FYN, BAD, PAG1, E2F2
